# protein-lysine N-methyltransferase activity

Organism: Aspergillus nidulans FGSC A4
Source: Gene Ontology annotations
Aspect: molecular function
Evidence codes: IBA biological aspect of ancestor; IEA electronic annotation

Catalysis of the transfer of a methyl group from S-adenosyl-L-methionine to the epsilon-amino group of a lysine residue in a protein substrate.

Genes annotated directly (2):
- EFM6: enables, IEA
- efm7 (S-adenosylmethionine-dependent methyltransferase efm7): enables, IEA

Genes annotated directly: enables, IBA; IEA (6):
ANIA_00690 ANIA_04543 ANIA_05630 ANIA_06568 ANIA_07340 ANIA_10583

Genes annotated directly: enables, IBA (7):
ANIA_00288, ANIA_02557, ANIA_04663, ANIA_05998, ANIA_06121, ANIA_09098, ANIA_10915

Further genes annotated to more specific terms (7):
ANIA_00808, set2, set1, dot1, set9, ANIA_04764, ANIA_09399

Identifier: GO:0016279
Synonyms: protein (lysine) methyltransferase activity; protein lysine methylase activity
Parent terms: is a protein methyltransferase activity; is a lysine N-methyltransferase activity
Child terms with annotated genes: histone H3K79 methyltransferase activity (1); histone H4K20 methyltransferase activity (1); histone H3K4 methyltransferase activity (3); histone H3K36 methyltransferase activity (2)
